bone resorption disease
Homo sapiens, Harmonizome dataset DISEASES Text-mining Gene-Disease Association Evidence Scores

A bone remodeling disease that results in an abnormal decrease of bone density or mass. (Human Disease Ontology, DOID_0080011)

Set type: disease
Association: gene-disease associations from automated text-mining of biomedical literature
Measurement: association by text-mining

Genes (499):
BGLAP, PTH, ALPP, ALPG, ALPL, CALCA, TNFRSF11B, ESR1, SOST, CTSK, VDR, TNFSF11, RUNX2, LRP5, IGF1, BMP2, ACP3, SP7, NFATC1, COL1A1, COL1A2, SLC51A, DKK1, CALCR, ESR2,
LEP, SPP1, MGAM, SHBG, IL6, CASR, PTHLH, FDPS, PTH1R, TNF, LRP6, TBX1, KL, RALA, NFAT5, FOS, IBSP, TGFB1, GC, TNFRSF11A, IGFBP3, ALB, MRPL49, GCM2, DCSTAMP,
GET4, ATP12A, ATP4A, SULT2A1, INS, XPNPEP1, NR3C1, TRAF6, PPARG, AR, TBCA, KNTC1, ZNF384, GNRH1, ZBTB40, CRP, IL1B, POMC, CTSS, FGF23, SPARC, LCT, MGP, S100G, NOG,
WNT16, BMP7, OSCAR, WNT3A, SRC, THSD7A, WLS, BMP4, TRPV6, PLEKHO1, WNT10B, MEPE, TRPV5, SFRP1, HSD11B1, SEBOX, DNAH8, AKT1, RAP1A, SLC7A7, ARHGEF3, WRN, KREMEN2, CYP27B1, SRR,
JUN, GGCX, AHSG, SOX6, TMEM119, TCF4, MTHFR, ATF4, GORAB, CCDC170, INSL3, CA2, MMP9, PGRMC1, HMGCR, CYP19A1, HSD11B2, FRZB, ZNF410, BMP6, WNT1, CSF1R, CSN1S1, SIRT1, IL1RN,
DMRTA1, RXFP2, MMP13, IL1A, FABP4, ZNF467, ASPSCR1, GGPS1, IL11, EGFL6, ESRRA, OSBPL1A, FGF2, NELL1, ALOX15, APOE, ADIG, IAPP, TMEM135, KLHL27, CASP3, IGFBP5, SMS, GPATCH1, CDC14B,
KY, CD4, LPL, NR1I2, LOX, CREB1, ZNF446, ATP6V0D2, SP1, CYP2R1, DKK2, ITGA1, DLX5, SERHL, THSD4, SOD2, HNF4A, SPTBN1, GHRL, NOTCH2, NOTCH2NLA, GPX1, HIVEP3, SLC7A11, NOTCH1,
ACE, GPR55, SLC9B2, SRP9, SRP9P1, EPHA4, KHDRBS3, VAV3, GPX5, FSHR, GPX4, BGN, B2M, ZDHHC13, MAPK8, DBT, SEMA4D, NPY, IL6R, QRFP, FOSL1, CNR1, CLDN11, LEPR, WNT5B,
CD79A, DCAF13, FN1, CYP4V2, ZSCAN10, SMURF1, CRTAP, TNFRSF1B, EMP1, ATP6V0A1, NAA20, PRRC2A, GHR, KLK3, JAG1, CLCN7, IL20RA, PRL, WWP1, WASF2, LDLR, SCOC, CYP24A1, RNF185, CRH,
PRELID3B, AXIN2, OSM, PTS, FAM9B, NF1, HTR1E, POSTN, CARTPT, CER1, FAM3C, PHEX, FST, GGT1, PTGS2, CST3, TNFRSF1A, PPIP5K1, P2RX7, HOPX, FICD, STARD3NL, AHR, CSK, TPH1,
PLCL1, NOS3, CA8, PDE4A, SSU72, HTR1B, NPS, TRIM25, IGFBP2, OXTR, GHRH, OCSTAMP, DCDC1, CDX2, WIF1, MX1, CALB1, CPED1, IRAK3, OGN, IHH, MMP1, IL7, MAPK3, SIRT2,
NRM, PLXNA2, SNRNP70, CFD, PTGER4, FAM131C, KREMEN1, SFRP4, TMEM14A, PLEKHG2, SBDS, CBS, CA5A, CCN6, TGFB2, SMAD4, MSX2, TRPM7, PLS3, FTL, FTH1, PPARA, HHIPL2, ONECUT3, TMED2,
MSTN, ATP1B3, CMPK2, ATP5PB, BAX, UBE2K, TXNRD2, CAT, NUP205, PKIG, COG2, NUDT16, CASP9, TREML2, DLK2, SP6, LMNA, UBA5, ZFYVE1, IARS1, MMP2, KHDRBS1, TSPO, COL2A1, AKAP6,
DCHS2, MAF, LTF, VEGFA, TBC1D8, VKORC1, UGT2B17, IGFBP4, CYP3A7, HIVEP2, MIR9-1HG, SLC26A2, BMP3, GDF2, NIPSNAP3B, MBTPS1, HEBP1, LAX1, SOSTDC1, P3H1, ADCY2, FAM120A, MATN2, ZMPSTE24, SIRPA,
CTNNB1, QPCT, CYP3A4, DPYD, SLC25A18, GATAD2B, CA10, CYP21A2, TYROBP, CSF1, CA1, SULT1E1, DVL2, NOL3, HYLS1, PRDM11, ZNF516, FLNB, PGR, GCG, C10orf88, NFYB, ADGRV1, TAC1, CABIN1,
GOLGA6A, GOLGA6B, EGFL8, PTK2B, CTSL, TRAM2, PCDH8, CTF1, SEC24C, COMP, CYP4F11, MAB21L2, IRS2, CD47, PRKCZ, SIRT5, SIRT4, FGF1, CA3, INPP4B, SQSTM1, TRPM6, ADM, BMP15, CALM2,
MAP3K7CL, SIRT7, NHERF1, DDX60, FBXO15, SHOX, CTSB, GIMAP1, NETO1, TRPV1, TRH, IGFBP1, SERPINC1, PLPP6, FUCA1, THNSL2, CNR2, NOVA2, RETN, PROS1, MMP3, CA7, GAB2, DTNBP1, STAT3,
WNT4, MYCBP2, MBIP, CNOT3, MITF, RAC2, IRS1, JUNB, ERCC8, ITGB3, CA14, DUSP1, COL6A1, FOXL1, UQCC1, MTOR, KMT2A, TESMIN, S1PR2, NRIP1, SLC12A3, ITGAV, SIK1, LEF1, PRIMA1,
ALDH7A1, ALOX5, AKAP11, ICAM1, TRPS1, TOB2, TGFB3, COPG1, MIF, RNF19B, HRAS, ARHGAP1, CALM3, ANKRD28, FABP3, MPIG6B, PCNA, ACVR2A, TWF1, SIRT6, BCL2L1, IFNE, NFKBIA, CALM1, TTR,
CCDC34, TSPAN3, RAB5C, UGT1A8, CAPNS1, IL20RB, CA13, ITPK1, NIPBL, NPSR1, APEH, MCM3, PDHX, RHAG, EPO, GNAS, HPN, MCM2, RPS19BP1, RBMS3, OR10T2, F3, CCND1, LCK
